Organism: Drosophila melanogaster
Source: Gene Ontology annotations
Aspect: molecular function
Evidence codes: IBA biological aspect of ancestor

Genes annotated directly (1):
- CG10340 (uncharacterized protein): enables, IBA

Further genes annotated to more specific terms (2):
- DCX-EMAP (Doublecortin-domain-containing echinoderm-microtubule-associated protein)
- tau (tau)

GO term: protein-containing complex stabilizing activity
A molecular function that involves direct binding to one of the subunits of a protein-containing complex, thus preventing an interaction with a factor that would promote dissociation of the complex.
Identifier: GO:0140777
Parent terms: is a molecular_function
Child terms with annotated genes: microtubule stabilizing activity (2)
